# NCAPH2 (non-SMC condensin II complex subunit H2)

Organism: Homo sapiens
Source: TransmiR v3, ChIP-seq

Level 1: binding at a predicted promoter (156):
hsa-mir-3649, hsa-mir-563, hsa-mir-4737, hsa-mir-1288, hsa-mir-2355, hsa-mir-1205, hsa-mir-6724-1, hsa-mir-6840, hsa-mir-4521, hsa-mir-3919, hsa-mir-3648-1, hsa-mir-548t, hsa-mir-3183, hsa-mir-8078, hsa-mir-4442, hsa-mir-6815, hsa-mir-6083, hsa-mir-938, hsa-mir-1470, hsa-mir-3913-1, hsa-mir-3975, hsa-mir-4514, hsa-mir-4794, hsa-mir-5787, hsa-mir-5002,
hsa-mir-10396a, hsa-mir-10525, hsa-mir-3180-2, hsa-mir-3134, hsa-mir-4677, hsa-mir-4441, hsa-mir-3605, hsa-mir-6724-2, hsa-mir-9851, hsa-mir-1302-9, hsa-mir-4751, hsa-mir-1302-3, hsa-mir-10394, hsa-mir-3714, hsa-mir-1976, hsa-mir-6516, hsa-mir-1199, hsa-mir-4296, hsa-mir-1538, hsa-mir-3180-5, hsa-mir-6794, hsa-mir-1302-2, hsa-mir-101-1, hsa-mir-6859-2, hsa-mir-132,
hsa-mir-4804, hsa-mir-568, hsa-mir-8057, hsa-mir-4734, hsa-mir-4754, hsa-mir-4665, hsa-mir-718, hsa-mir-9899, hsa-mir-4329, hsa-mir-6825, hsa-mir-7112, hsa-mir-4440, hsa-mir-1179, hsa-mir-10399, hsa-mir-1225, hsa-mir-10396b, hsa-mir-3188, hsa-let-7f-2, hsa-mir-10392, hsa-mir-10401, hsa-mir-1206, hsa-mir-6090, hsa-mir-5688, hsa-mir-12132, hsa-mir-3648-2,
hsa-mir-320b-1, hsa-mir-6129, hsa-mir-6724-4, hsa-mir-34a, hsa-mir-4671, hsa-mir-4727, hsa-mir-3671, hsa-mir-564, hsa-mir-12130, hsa-mir-6511a-2, hsa-mir-5188, hsa-mir-12114, hsa-mir-7845, hsa-mir-4515, hsa-mir-6886, hsa-mir-6529, hsa-mir-2467, hsa-mir-4322, hsa-mir-3908, hsa-mir-4500, hsa-mir-3174, hsa-mir-12122, hsa-mir-4753, hsa-mir-12127, hsa-mir-378i,
hsa-mir-9-2, hsa-mir-12133, hsa-mir-4674, hsa-mir-4530, hsa-mir-3610, hsa-mir-6724-3, hsa-mir-3180-1, hsa-mir-4726, hsa-mir-626, hsa-mir-6770-2, hsa-mir-1302-10, hsa-mir-185, hsa-mir-10523, hsa-mir-342, hsa-mir-3678, hsa-mir-212, hsa-mir-8075, hsa-mir-548ak, hsa-mir-1234, hsa-mir-4469, hsa-mir-6719, hsa-mir-5009, hsa-mir-6782, hsa-mir-98, hsa-mir-7109,
hsa-mir-604, hsa-mir-659, hsa-mir-5094, hsa-mir-760, hsa-mir-6089-1, hsa-mir-4746, hsa-mir-3190, hsa-mir-219a-1, hsa-mir-3661, hsa-mir-12119, hsa-mir-10397, hsa-mir-12129, hsa-mir-5089, hsa-mir-7976, hsa-mir-6736, hsa-mir-4785, hsa-mir-6796, hsa-mir-663a, hsa-mir-3665, hsa-mir-4714, hsa-mir-5584, hsa-mir-1207, hsa-mir-3913-2, hsa-mir-3650, hsa-mir-12135,
hsa-mir-3132, hsa-mir-1184-1, hsa-mir-3180-3, hsa-mir-10a, hsa-mir-1303, hsa-mir-7-2

Level 2: binding at a promoter supported by high-throughput data (416):
hsa-mir-4700, hsa-mir-3138, hsa-mir-625, hsa-mir-6893, hsa-mir-4523, hsa-mir-6850, hsa-mir-19a, hsa-mir-548ar, hsa-mir-3170, hsa-mir-345, hsa-mir-22, hsa-mir-7150, hsa-mir-6766, hsa-mir-6881, hsa-mir-6889, hsa-mir-4292, hsa-mir-586, hsa-mir-7106, hsa-mir-4644, hsa-mir-591, hsa-mir-6734, hsa-mir-576, hsa-mir-2909, hsa-mir-4647, hsa-mir-6824,
hsa-mir-6799, hsa-mir-5582, hsa-mir-6848, hsa-mir-3162, hsa-mir-6822, hsa-mir-7111, hsa-mir-6770-3, hsa-mir-6780a, hsa-mir-600, hsa-mir-6509, hsa-mir-484, hsa-mir-6511b-1, hsa-mir-555, hsa-mir-548ac, hsa-mir-3680-1, hsa-mir-6853, hsa-mir-3121, hsa-mir-5587, hsa-mir-5003, hsa-mir-5088, hsa-mir-3133, hsa-mir-5001, hsa-mir-31, hsa-mir-1914, hsa-mir-6514,
hsa-mir-3116-1, hsa-mir-4323, hsa-mir-6819, hsa-mir-1305, hsa-mir-8085, hsa-mir-210, hsa-mir-3120, hsa-mir-450b, hsa-mir-6769a, hsa-mir-4784, hsa-mir-6767, hsa-mir-30b, hsa-mir-551b, hsa-mir-6751, hsa-mir-30d, hsa-mir-6768, hsa-mir-6882, hsa-mir-641, hsa-mir-4745, hsa-mir-558, hsa-mir-4777, hsa-mir-4499, hsa-mir-3613, hsa-mir-3173, hsa-mir-3944,
hsa-mir-4434, hsa-mir-30c-1, hsa-mir-4668, hsa-mir-6869, hsa-mir-1182, hsa-mir-6761, hsa-mir-5194, hsa-mir-4761, hsa-mir-33a, hsa-mir-6832, hsa-mir-608, hsa-mir-6874, hsa-mir-562, hsa-mir-4676, hsa-mir-450a-2, hsa-let-7i, hsa-mir-6504, hsa-mir-6801, hsa-mir-3657, hsa-mir-1825, hsa-mir-1278, hsa-mir-5192, hsa-mir-4730, hsa-mir-616, hsa-mir-8064,
hsa-mir-4639, hsa-mir-378g, hsa-mir-6739, hsa-mir-301b, hsa-mir-548at, hsa-mir-6745, hsa-mir-3692, hsa-mir-378d-2, hsa-mir-6816, hsa-mir-3973, hsa-mir-6784, hsa-mir-6763, hsa-mir-3115, hsa-mir-149, hsa-mir-548d-1, hsa-mir-548s, hsa-mir-550a-1, hsa-mir-4641, hsa-mir-4504, hsa-mir-647, hsa-mir-3128, hsa-mir-940, hsa-mir-6738, hsa-mir-5687, hsa-mir-548c,
hsa-mir-4999, hsa-mir-5090, hsa-mir-4681, hsa-mir-4470, hsa-mir-3161, hsa-mir-1306, hsa-mir-19b-1, hsa-mir-3127, hsa-let-7f-1, hsa-mir-17, hsa-mir-6079, hsa-mir-635, hsa-mir-148a, hsa-mir-630, hsa-mir-6888, hsa-mir-4728, hsa-mir-4782, hsa-mir-4672, hsa-mir-6845, hsa-mir-1180, hsa-mir-29b-2, hsa-mir-636, hsa-mir-5096, hsa-mir-1255b-2, hsa-mir-6852,
hsa-mir-638, hsa-mir-943, hsa-mir-941-5, hsa-mir-196a-1, hsa-mir-6803, hsa-mir-1273c, hsa-mir-1296, hsa-mir-4519, hsa-mir-1244-1, hsa-mir-6778, hsa-mir-1271, hsa-mir-658, hsa-mir-4787, hsa-mir-7107, hsa-mir-6742, hsa-mir-107, hsa-mir-877, hsa-mir-1256, hsa-mir-4685, hsa-mir-4666a, hsa-mir-3150a, hsa-mir-3941, hsa-mir-4449, hsa-mir-6892, hsa-mir-6748,
hsa-mir-4428, hsa-mir-6849, hsa-mir-637, hsa-mir-3179-1, hsa-mir-15a, hsa-mir-4729, hsa-mir-450a-1, hsa-mir-3135a, hsa-mir-3177, hsa-mir-3684, hsa-mir-671, hsa-mir-6807, hsa-mir-1229, hsa-mir-6762, hsa-mir-556, hsa-mir-3939, hsa-mir-939, hsa-mir-624, hsa-mir-30e, hsa-mir-550a-2, hsa-mir-8072, hsa-mir-425, hsa-mir-4669, hsa-mir-7706, hsa-mir-619,
hsa-mir-612, hsa-mir-96, hsa-mir-6836, hsa-mir-6776, hsa-mir-4635, hsa-mir-941-4, hsa-mir-6856, hsa-mir-3658, hsa-mir-103a-1, hsa-mir-1227, hsa-mir-6797, hsa-mir-6775, hsa-mir-1281, hsa-mir-16-1, hsa-mir-3164, hsa-mir-183, hsa-mir-130b, hsa-mir-5581, hsa-mir-6858, hsa-mir-3139, hsa-mir-6786, hsa-mir-6770-1, hsa-mir-6777, hsa-mir-548a-3, hsa-mir-4306,
hsa-mir-6084, hsa-mir-1292, hsa-mir-1204, hsa-mir-6802, hsa-mir-5010, hsa-mir-6506, hsa-mir-1908, hsa-mir-6855, hsa-mir-3614, hsa-mir-5008, hsa-mir-181c, hsa-mir-191, hsa-mir-3163, hsa-mir-6830, hsa-mir-6831, hsa-mir-4257, hsa-mir-4774, hsa-mir-4723, hsa-mir-4747, hsa-mir-621, hsa-mir-503, hsa-mir-4485, hsa-mir-32, hsa-mir-566, hsa-mir-3978,
hsa-mir-4461, hsa-mir-548k, hsa-mir-4653, hsa-mir-3917, hsa-mir-4467, hsa-mir-346, hsa-mir-548n, hsa-mir-7854, hsa-mir-424, hsa-mir-26a-2, hsa-mir-3155a, hsa-mir-6789, hsa-mir-3137, hsa-mir-765, hsa-mir-4422, hsa-mir-33b, hsa-mir-4654, hsa-mir-3691, hsa-mir-4673, hsa-mir-4786, hsa-mir-1268b, hsa-mir-3202-1, hsa-mir-6779, hsa-mir-3609, hsa-mir-5706,
hsa-mir-5690, hsa-mir-4724, hsa-mir-6728, hsa-mir-648, hsa-mir-941-1, hsa-mir-4315-2, hsa-mir-4779, hsa-mir-20a, hsa-mir-3620, hsa-mir-8086, hsa-mir-18a, hsa-mir-620, hsa-mir-6827, hsa-mir-1284, hsa-mir-590, hsa-mir-3198-1, hsa-mir-6511a-1, hsa-mir-3680-2, hsa-mir-3176, hsa-mir-7161, hsa-let-7a-1, hsa-mir-5000, hsa-mir-365a, hsa-mir-6861, hsa-mir-7-1,
hsa-mir-491, hsa-let-7g, hsa-mir-4480, hsa-mir-4498, hsa-mir-6879, hsa-mir-1226, hsa-mir-5585, hsa-mir-7705, hsa-mir-4749, hsa-mir-6810, hsa-mir-3960, hsa-mir-578, hsa-let-7e, hsa-mir-941-2, hsa-mir-3936, hsa-mir-218-2, hsa-mir-92a-1, hsa-mir-3666, hsa-mir-4748, hsa-mir-3618, hsa-mir-4663, hsa-mir-4755, hsa-mir-4722, hsa-mir-7974, hsa-mir-4762,
hsa-mir-4633, hsa-mir-182, hsa-mir-6512, hsa-mir-193b, hsa-mir-5572, hsa-mir-548as, hsa-mir-1909, hsa-mir-4707, hsa-mir-1302-11, hsa-mir-6740, hsa-mir-6732, hsa-mir-6793, hsa-mir-583, hsa-mir-3677, hsa-mir-6124, hsa-mir-1276, hsa-mir-550a-3, hsa-mir-6871, hsa-mir-181d, hsa-mir-6821, hsa-mir-601, hsa-mir-6866, hsa-mir-6726, hsa-mir-4315-1, hsa-mir-548aq,
hsa-mir-29c, hsa-mir-548b, hsa-mir-6859-3, hsa-mir-548h-3, hsa-mir-4525, hsa-let-7d, hsa-mir-4640, hsa-mir-4720, hsa-mir-4424, hsa-mir-3659, hsa-mir-3181, hsa-mir-3922, hsa-mir-744, hsa-mir-6864, hsa-mir-4680, hsa-mir-103a-2, hsa-mir-125a, hsa-mir-3199-2, hsa-mir-6859-1, hsa-mir-4648, hsa-mir-5006, hsa-mir-6818, hsa-mir-4771-2, hsa-mir-1289-1, hsa-mir-542,
hsa-mir-7855, hsa-mir-922, hsa-mir-577, hsa-mir-607, hsa-mir-941-3, hsa-mir-937, hsa-mir-762, hsa-mir-4766, hsa-mir-3615, hsa-mir-6791, hsa-mir-4308, hsa-mir-664b, hsa-mir-6070, hsa-mir-4658, hsa-mir-2861, hsa-mir-99b, hsa-mir-218-1, hsa-mir-6746, hsa-mir-4511, hsa-mir-1343, hsa-mir-4651, hsa-mir-1273d, hsa-mir-6838, hsa-mir-585, hsa-mir-3653,
hsa-mir-1238, hsa-mir-8073, hsa-mir-4796, hsa-mir-6804, hsa-mir-6741, hsa-mir-652, hsa-mir-1537, hsa-mir-340, hsa-mir-4721, hsa-mir-548j, hsa-mir-4452, hsa-mir-6865, hsa-mir-4444-1, hsa-mir-3179-4, hsa-mir-1285-1, hsa-mir-4738
